# RNA nuclease activity

Organism: Schizosaccharomyces pombe
Source: Gene Ontology annotations
Aspect: molecular function
Evidence codes: EXP inferred from experiment; IDA direct assay; IEA electronic annotation; IMP mutant phenotype

Catalysis of the cleavage of phosphodiester bonds in chains of RNA.

Genes annotated directly (4):
- caf1 (CCR4-NOT core DEDD family RNase subunit Caf1): enables, EXP (part of positive regulation of silent mating-type cassette heterochromatin formation) PMID:37279920
- dis3 (3'-5' exoribonuclease subunit Dis3): enables, IMP PMID:17380189; IEA
- exo2 (exonuclease II Exo2): enables, IDA PMID:8188690
- pnu1 (endodeoxyribonuclease Pnu1): enables, EXP PMID:17192844; IEA

Genes annotated directly: enables, IEA (8):
dis32, ire1, rpm1, SPOM_SPBC609.01, sts5, swt1, utp23, utp24

Further genes annotated to more specific terms (54):
ago1, rex3, nob1, lcl3, SPOM_SPBC9B6.11C, pop5, rex4, tfx1, sen34, pop4, trz1, mrpl15, mtr4, pop23, las1, rnh203, ccr4, rrp43, ysh1, dbr1, sen2, rnh201, mpp6, mrpl3, rnh1,
rpp40, rpr2, rpp1, pop8, sen54, rpl701, mpn1, rrp42, rnh202, pop100, rmp1, din1, rpp21, pan2, tri1, rex1, rex2, trz2, SPOM_SPAC1F12.06C, rrp46, eri1, rrp45, rcl1, pop7, dhp1,
dcr1, pac1, snd1, rrp6

Identifier: GO:0004540
Synonyms: ribonuclease activity
Parent terms: is a nuclease activity; is a catalytic activity, acting on RNA
Child terms with annotated genes: RNA endonuclease activity (42); RNA exonuclease activity (27); tRNA-specific ribonuclease activity (14); double-stranded RNA-specific ribonuclease activity (5)
